SPATA2L (Homo sapiens): relations recorded in MSigDB transcription factor motif sets

SPATA2L has its expression controlled by ARNT; ATF3; E4F1; MYC; SP1.